Organism: Mus musculus
Source: Enrichr library MGI Mammalian Phenotype Level 4 2024
Set type: genes associated with a phenotype
Resource: http://www.informatics.jax.org/

Genes (32):
Ccr9, Agtpbp1, Bmal1, Ccl25, Cd8a, Cd8b1, Ciita, E2f2, Foxp3, Grk6, Il7, Il7r, Itgam, Jak3, Lat, Lck, Lcp2, Nfkb2, Patz1, Ptpn2, Ptpn22, Ptprc, Runx1, Siglec1, Spi1,
Tcf3, Tnf, Trim5, Tsc22d3, Zap70, Zeb1, Zscan10

Gene list: Abnormal T Cell Subpopulation Ratio MP:0003944
